Threonine biosynthesis
Homo sapiens, PANTHER Pathway, Enrichment Map gene sets

Identifier: P02781

Genes (1):
THNSL1
